Organism: Homo sapiens
Source: Harmonizome dataset Pathway Commons Protein-Protein Interactions
Set type: interacting protein
Association: protein-protein associations from low-throughput or high-throughput protein-protein interaction data
Measurement: association by data aggregation

Genes (66):
ABCA6, ALB, APOA1, APOC1, APOC3, C1QA, C1QC, CACNA2D2, CHMP4C, CKAP2, CLU, CNMD, CP, CREBBP, CTR9, DNTT, E2F1, ERVK-10, FAM169A, FGA, FN1, GDF10, GTPBP3, HBA2, HNF4A,
IGHA1, IGKC, IGLC1, KRT1, KRT10, KRT14, KRT16, KRT9, MACF1, MOCOS, MTREX, NDN, NLRP1, PARD3, PDE4B, PLG, PNMA1, PRSS3, PTPN5, QDPR, QTRT2, ROBO3, RPA2, RRP1B, SACK1C,
SAFB2, SERPIND1, SETX, SMPDL3A, SPEF2, TAF1, TBC1D19, TF, TGM4, TIAM1, TNS3, TTR, TXNDC2, UBC, UNC79, USHBP1

Gene set: SERTAD3
SERTA domain containing 3. The protein encoded by this gene was identified in a yeast two-hybrid assay employing the second subunit of human replication protein A as bait. It is localized to the nucleus and its expression is significantly higher in cancer cell lines compared to normal cell lines. This protein has also been shown to be a strong transcriptional co-activator. Alternative splicing has been observed at this locus and two variants, both encoding the same protein, have been identified. [provided by RefSeq, Jul 2008] (NCBI Entrez Gene Database, 29946)
Link: http://www.ncbi.nlm.nih.gov/gene/29946
